Organism: Rattus norvegicus
Source: miEAA, miRWalk GO mature

microRNAs (27):
rno-miR-1-3p, rno-miR-124-3p, rno-miR-125a-5p, rno-miR-127-3p, rno-miR-132-3p, rno-miR-133a-3p, rno-miR-190a-5p, rno-miR-21-5p, rno-miR-221-3p, rno-miR-222-3p, rno-miR-25-3p, rno-miR-27a-3p, rno-miR-27b-3p, rno-miR-290, rno-miR-292-5p, rno-miR-29b-3p, rno-miR-30a-5p, rno-miR-30b-5p, rno-miR-30c-5p, rno-miR-30d-5p, rno-miR-30e-5p, rno-miR-338-3p, rno-miR-34a-5p, rno-miR-383-5p, rno-miR-494-3p,
rno-miR-664-3p, rno-miR-92b-3p

microRNA set: GO0043065 positive regulation of apoptotic process
